Structure: ABarapaaapp
Species: Caenorhabditis elegans
Database: Alliance of Genome Resources curated wild-type expression
Description: embryonic cell
Identifier: WBbt:0006737
Parent terms: is a apoptotic cell; is a embryonic cell

Genes expressed here (2):
- egl-18 (Putative transcription factor egl-18): (Nematoda Life Stage, in situ reporter) PMID:11532911
- elt-6 (Transcription factor elt-6): (Nematoda Life Stage, in situ reporter) PMID:11532911
